Organism: Homo sapiens
Source: Harmonizome dataset DisGeNET Gene-Disease Associations
Set type: disease
Association: gene-disease associations curated from genetic association studies
Measurement: genetic association by data aggregation from genome-wide association and other genetic association studies

Genes (318):
SLC25A22, TSEN2, FAT2, CDC42, PNKP, SLC9A6, GRN, MVK, OPA1, RFC1, ARX, CHIT1, AP4B1, SCN8A, ATXN7, PNPLA6, CLCN7, TBCD, NOP56, MTHFS, FOXRED1, OPA3, CYB5R3, CYFIP2, XRCC1,
MAG, CSF1R, CA8, CRAT, GPAA1, DNM1L, GCN1, RNASEH1, LAGE3, NKX6-2, FMR1, HEPACAM, DHX30, KCNN3, NLRP2, AIMP2, CRPPA, TBP, ATXN1, GALC, AFG3L2, ALB, KIF1C, POLG, ACY1,
HSD17B4, RNF216, TTBK2, FRRS1L, SCYL1, EXOSC3, CKAP2L, COL4A1, SYNE1, NEUROD2, CLPB, STT3B, PLB1, PRNP, KCNA1, SYT14, ATP6V1A, MME, NADK2, PKN1, DEGS1, IRF2BPL, ATM, LIPT1, NBN,
MARS2, STUB1, ATXN3, TK2, ALG9, PMPCB, CASK, COG5, SLC39A14, MAN2B1, POLR3B, CYP27A1, CNTNAP1, STT3A, WDR45, SIK1, NUP93, CTSD, ATAD3A, ACTL6B, ATP1A3, PIGT, MAGED2, WWOX, SERAC1,
YARS2, BRAP, ADPRS, ABCB6, UFM1, ATXN10, LY6E, CTSF, MED17, WARS2, CWF19L1, MCOLN1, WDR81, STXBP1, MGME1, MAPT, PLA2G1B, TXN2, MYH3, RNASEH2A, ATP6AP2, TMEM240, THG1L, ADSL, TOP3A,
VARS1, ACO2, COX8A, PEX2, LONP1, GBA2, SLC1A3, SCN2A, ELOVL4, GTPBP2, TMEM92, NUBPL, ITPR1, KCNJ10, TUBB2B, TANGO2, PNPLA8, ZNF335, TBK1, ATP8A2, AARS2, KCNMA1, AP4E1, GAD1, REPS1,
SETX, LNPK, CDKL5, COQ8A, TAF1, HSPA4, TECPR2, COQ2, BIVM-ERCC5, KIF1A, IBA57, PLD3, ANO10, ATP13A2, DNAJC3, FKRP, CACNA1G, COG1, IFRD1, EEF2, L2HGDH, CACNA2D2, GNAO1, TBC1D20, SPTBN2,
UBA5, EXOSC2, COL18A1, VWA3B, PMM2, WT1, PEX10, BCAP31, GRID2, COG8, BEAN1, DNAJC19, TPP1, AGTPBP1, RFT1, MSC, ALG3, SPTAN1, ZIC1, TTC19, BRAT1, SLC25A4, TRPC3, SIL1, SLC39A8,
MSTO1, HARS1, VPS51, ABHD12, SUMF1, POGZ, PPP2R2B, ERCC5, FGF12, PRUNE1, DAB1, PIGS, PDYN, ERCC8, POMT1, DNMT1, UCHL1, TRAPPC6B, ZNHIT3, PLK4, SCARB2, PIGN, NARS2, CIZ1, GDAP2,
PTRH2, REEP1, ERCC6, BCS1L, PSEN1, TDP1, MPDU1, SPG7, C9orf72, TWNK, MICOS13, POLR3A, LYST, POLG2, CYB5A, ELOVL5, HTT, SACS, TMEM47, NDUFA9, FA2H, TUBB4A, PCLO, HERC1, NDUFS4,
KCND3, AP4S1, CACNA1A, NGLY1, CYP2C9, VLDLR, MFF, SPART, OVOL2, MRE11, KCTD7, TRIM8, FKTN, TGM6, OSGEP, AP4M1, ATXN8, PRKCG, SEPSECS, PACS1, PAEP, NUP214, RARS2, SAMD9L, GRM1,
UBTF, ATAD3B, FARS2, YWHAZ, NDUFS1, TBCE, FCSK, PIGP, APTX, SNX14, PCYT2, FGF14, EXOSC9, MECP2, CCDC88A, DARS2, AFP, VPS53, ATP2B3, FXN, EMC1, PLA2G6, SLC35A2, PIK3R5, ATXN2,
VPS11, KCNC3, WDR73, TPO, RTTN, PCNA, MDH2, SRD5A3, ERCC3, SLC33A1, MFSD8, COQ9, COG7, CLN8, RRM2B, RORA, PIGQ, COA7

Gene set: Cerebellar Atrophy
Atrophy (wasting) of the cerebellum. (Human Phenotype Ontology, HP_0001272)
Link: https://www.disgenet.org/browser/0/1/0/C0740279
